Organism: Mus musculus
Source: Gene Ontology annotations
Aspect: biological process
Evidence codes: ISO sequence orthology

Genes annotated directly (1):
- Nqo2: involved in, ISO

GO term: quinone catabolic process
The chemical reactions and pathways resulting in the breakdown of quinone.
Identifier: GO:1901662
Synonyms: quinone breakdown; quinone catabolism; quinone degradation
Parent terms: is a ketone catabolic process; is a quinone metabolic process
